Organism: Schizosaccharomyces pombe
Source: Gene Ontology annotations
Aspect: molecular function
Evidence codes: IBA biological aspect of ancestor; IEA electronic annotation; ISS sequence or structural similarity

Genes annotated directly (2):
- ssd2: enables, ISS; IBA; IEA
- ssd1: enables, ISS; IBA; IEA

GO term: succinate-semialdehyde dehydrogenase (NAD+) activity
Catalysis of the reaction: succinate semialdehyde + NAD+ + H2O = succinate + NADH + H+.
Identifier: GO:0004777
Parent terms: is a aldehyde dehydrogenase (NAD+) activity; is a succinate-semialdehyde dehydrogenase [NAD(P)+] activity
